# Prurigo

Organism: Homo sapiens
Source: Rat Genome Database disease ontology annotations
Evidence codes: IEP expression pattern

A name applied to several itchy skin eruptions of unknown cause. The characteristic course is the formation of a dome-shaped papule with a small transient vesicle on top, followed by crusting over or lichenification. (From Dorland, 27th ed)

Genes annotated directly (1):
- NGFR (nerve growth factor receptor): IEP PMID:10025723

Identifier: DOID:9007500
Parent terms: is a skin disease
